Organism: Mus musculus (genes given as human orthologs)
Source: Harmonizome dataset JASPAR Predicted Mouse Transcription Factor Targets 2025
Set type: transcription factor
Association: target gene-transcription factor associations predicted using known transcription factor binding site motifs
Measurement: association by computational motif search

Genes (1916):
VN1R5 SYCP3 PRAMEF7 ZNF34 OR8K3 PRL SPIN2B OR4C15 OR5P2 OR5B3 OR4A16 IFNA7 DEFA6 CLDN34 OR8G5 OR8H3 ALYREF SSX4B RBMY1D EIF1AY OR14C36 OR2AG2 SPOP TAS2R14 CWC22
MSANTD5 OR5AC2 SLC22A9 KRTAP4-3 OR5H15 OR7G2 OR5T2 FBXW12 POTEA MRGPRX1 OR7A17 GZMB HSD3B1 PRSS2 TRIM5 SULT2A1 OR7E24 OR4B1 PCDHB5 OR52R1 SERPINB3 KLRC1 CSTA OR5M9 OR2AK2
OR14A2 OR5D3 OR4C11 KRTAP10-11 OR5W2 OR4X2 OR4C16 SLCO1A2 OR5K4 ZNF429 HAVCR1 OR5AL1 OR7D4 LRIG3 OR4C45 OR10AG1 APOBEC2 OR5M11 OR8D2 OR51F1 OR2T5 OR5T3 CLEC2D OR10W1 TAS2R13
KLRB1 OR2AP1 MS4A6A OR5K3 OR4K15 KRTAP4-5 SERPINA3 OR4S2 NCKAP1L CHGA OR7G1 SPATA31F1 OR5AN1 SERPINB9 LPA RGS18 PHF11 OR8B12 CES1 CYP3A5 OR2H1 OR2AJ1 CRISP3 OR11G2 PMEL
TSHB H2AL3 TAS2R10 ZNF780A OR6C1 OR5M1 OR8D1 OR10G9 OR4C12 CYP2A7 DMTF1 PCDHB4 CES2 DEFB113 TRPC5OS ATOH7 OR4D10 NIPSNAP3A OR6C70 MNDA CCL21 OR4C46 C5 TEX13D OR8U1
RHOG OR5I1 NLRP4 PCDHA4 OR52N2 GNG5B IDI1 ZNF724 H4C15 SLC4A10 YIPF4 OR8I2 CLEC4C OR5F1 H2BC4 MAGEB5 OR4L1 LRRC19 CYB5A OLR1 OR10A3 ADAM20 SRP54 PARD3 LCN8
ITM2C RMDN2 L3MBTL4 UGT1A7 NOX4 SIRPB1 OR9K2 CATSPERE AP4S1 CD200R1 CSN1S1 ANXA10 OR11H7 REG1B GBP2 OR8U3 OR6C75 OR2T6 AKR1B10 OTUB2 OR1B1 ZNF775 OR4F29 H3Y2 OR56A3
OR8B3 LIPM CNGA1 DTHD1 RAD51AP2 FAM170A CYP4F12 TAF1B UBE2A DNAH7 AADACL4 NKX3-1 SLC6A2 LDLR CHIA KRT222 OR13G1 TAAR8 DHRS7C GTPBP1 EPGN PZP GREM2 TPP2 TAS2R4
ZNF233 OR5D18 PCDHGA5 DEFB116 SUCLG1 OR52N5 TNK2 OR2V2 DEFB110 NBDY SIAH3 NLRP9 OR5L1 OR4F17 ODAM ZFHX4 MBD3L5 OR2T1 TCHHL1 CD36 MAPRE2 HOXC6 MRE11 SENP2 NT5M
SPAM1 PCDHA9 OR8J3 DSPP MRPS31 H2BC13 ABCB1 EOMES SYSRN LY6S RFPL4AL1 OR5D14 UCHL3 ANKRD37 OR11H4 PPT1 PLPPR2 ACKR4 CLK4 TES OR6N2 SLC35G1 HMGCLL1 SPCS3 OR10H3
LIPF MRPS18A MPZ MBL2 SP8 B3GLCT POU3F4 VN1R4 POLK OR2W1 SMIM9 KERA WDR20 OR5B12 GP5 DEFB105B FAM177A1 ACTL6A RDH16 OR4K2 GRXCR2 UGT2A2 CGRRF1 OR52A5 TMEM217
GTF2H2C HIPK4 PXT1 RCBTB2 PSTPIP2 STAP1 ASTL MAB21L1 OR6C3 SLC10A2 C1QL2 OR4F6 CYB5R1 TAMM41 TESK2 JAGN1 CDKAL1 NEDD9 FABP9 ENAM ZNF212 SASS6 OR13C3 HBS1L SLC17A6
OGN TMEM35B COPA SEMA3A TTC23 KDM4C BRI3BP LIPT2 ROS1 MED30 GABRG1 MPG ADD3 PIK3CG ZSCAN5B E2F2 FABP2 KSR2 ELAPOR2 BCO2 BTLA DLC1 NPVF LMBRD2 RNASE3
DPEP2 PHYHIPL PKIG XIRP2 RBMXL1 MACC1 EPCIP KCNS1 OR52N4 FMO4 COPS3 TBC1D1 FMR1NB SLC35A2 OR2D3 QTRT2 OR9Q1 GNE ADAMTS9 SSBP3 GMPS GPR22 PMP22 DRC9 ERLEC1
NDST4 SYTL5 POLR1B NDUFB11 OR10X1 OR4P4 PCDHGB5 ATP6V0D2 TNFSF15 NEUROG2 OR4A47 OR12D3 CLEC12A TIMM17A OR2A12 PCDHGA8 OR56B4 ADGRG4 KIF14 TCEAL6 F13B FGF10 OR51E2 OR51C1 UGT2A1
OR5P3 KLHL24 METTL2B OR1N1 AKR1E2 OR2L13 SLC60A2 TFEB OR9I1 CTNNB1 CYLC1 PHF10 ZCCHC7 SERPINB12 CPB1 VWA8 GEMIN8 TMEM45A EFCAB5 KNSTRN TCF20 OR9H1 DNTTIP2 ARL13B AGMO
PRKCQ SLC1A1 DEFB107A TMPRSS11D KCNJ13 MTERF2 FAM171B COX16 SERPINB6 TMPRSS11F ITIH2 HIF1AN GPM6A ACTBL2 TFPI2 GALNT5 CLEC1B PRR23B TRIM26 HUWE1 SPATA9 GNAT3 SOSTDC1 OR2F2 CABIN1
CSTF2T AOAH EVI2A OR56B1 QRSL1 RTN4IP1 PRPS1L1 TEX47 METTL17 GCG KRT33A DNPH1 MGAM2 SLC25A31 KANSL1 PURA PCDHB3 RPAP1 GPX6 LSM14A OGFRL1 XCL1 TSC22D2 RPL29 ADGRF3
MMP1 RNF7 OR4E1 ARL13A SMIM40 CD5L COX7A2L HRNR IMMT MAGEA10 EFTUD2 TCERG1 RCAN2 DBX2 PMCH GTF3C3 RBM8A CNGB3 CTR9 CCL28 DSG1 OR8B4 KHDC1L PXMP2 SEPTIN11
CCDC172 PRKAB1 TMEM225 CLINT1 IL18RAP SLC35F6 CSMD3 ANKLE1 PSMC1 ACADL KAT2B CDC25A DCLK2 LRRC10 MFSD12 VANGL2 ZRANB1 ABCB5 KIAA0408 FETUB STYX GSTZ1 SIGLECL1 DCBLD2 ATP6AP2
AVEN BCLAF3 RNFT2 SPRING1 CMC4 OR51G1 CWF19L2 RPTN MTFR2 RIOK2 MYRFL FRMPD4 MMP12 CENPL DARS2 ZNF536 CLXN ACSM2B MRPL16 PHOX2B MANBAL NMS LCE5A LRRC3B EML6
DHX29 MTREX ZKSCAN1 MTPAP RAD51B CHD9 MRPL35 COPB1 OR8A1 CD163 PLA2G4C KIDINS220 OR51Q1 CRYGC HORMAD2 PIGT POP5 OR10G6 OR9A2 TMEM260 OR6K3 OR10G3 NEU4 OR10D3 SULT1E1
DDI2 MMP27 TMEM62 FGFR1 VWA3B CHRNA6 ALKBH1 IL18 CCNT1 SPMIP11 ACE2 ADAR DDI1 CEP128 KRTAP4-12 LIPI LOC112694756 IL21 KCNE1 MED27 HDGFL2 SERPINB2 RPAP2 TSPYL4 MRPL15
SPATA46 CD40LG SYNPO2 TGM7 OR6C65 DPY30 PALLD ANKRD49 OR56A4 SDF2 GAPDH SLC30A9 POLR1E RBBP6 ARAP1 NUP160 TRIM24 HBE1 ZNF217 NFU1 SYT16 ZNF213 ZC3HC1 TAF7 ANKRD40
IL11RA OR51B4 CCDC178 APOOL HOXC12 NEB SALL4 POLN HAUS3 LPIN2 CHRNA5 EPC2 PCDHAC1 BRS3 CHURC1 FGL1 CHURC1-FNTB CSRNP3 FILIP1L MPO AHCYL2 TRIP13 PRKCSH RPL28 KRTAP13-2
PDLIM3 HAVCR2 ITGBL1 MOGAT1 LSM10 RNASET2 FXYD6-FXYD2 EEF1AKMT1 SOAT1 CCDC107 SFMBT2 FBXO46 OR5B21 VPS13B MRPS21 C1S TRAPPC6B KRTAP3-3 PBK PTGS1 PCDHA5 LY96 TAAR5 ARTN IL36RN
ATP5F1A C4BPA SPATS2L DPPA3 QRFPR ISOC2 AURKB SLC16A4 MYEF2 TEX15 SATB2 OR4D5 TMEM213 SGK1 RIMKLA GABRR3 ZNF850 LYRM7 IPO7 DRC8 TTLL1 KCNAB1 PON2 SLC26A3 APPL2
VXN CCDC89 FBXW10 TMEM106A ITCH FPR1 KPTN MAP7D3 OR6K2 MAPK1IP1L UPK1B SRFBP1 ZNF462 ACOT9 ADHFE1 ATP11C ZMPSTE24 RPL36AL PRSS37 PPP4R1 SLC17A3 CERKL IL13RA2 SLTM NEUROD1
GTF2E2 SELL IHO1 TCL1B BCL2L15 BPNT1 CCL23 PDGFRL SLFN12L FAM171A1 PRMT2 AGBL4 TOR1AIP2 PLPP3 DSG4 MAP9 VMA22 CCDC169 FOXN3 TM4SF4 GPR171 HOOK3 RHAG KLRK1 MELK
DCK BHMT CCNC KRTAP27-1 SFTPA2 COL1A2 GXYLT1 OR51A7 GAL3ST3 TENM4 ZBTB24 HLA-DOB AADACL2 RP1L1 ZKSCAN7 IFT74 PLXDC2 SPINK5 S100G APBA3 MRPL54 RAD18 RDH12 SERTM2 PLXNA2
KCNA7 RIPPLY3 ARPC1B LPAR4 FANCI RBM24 PCDHGA3 NDUFAF1 RB1CC1 OR8K5 IBSP OR4N5 FBXO34 GDAP1 AP4E1 TMEM106C PDCL3 SMARCAD1 GLIPR1L1 TAS2R46 SSR2 CD55 NME7 LEPROT KANK3
CETN1 IFNE SCN2A OR5K2 FAM204A PCDHGB2 VAMP4 EVI2B UBXN4 METAP1 YIPF7 GTF2A2 TRIQK ZNF845 TRAPPC13 UXT ZFP57 OR6C76 CCN6 SHLD3 FRAT1 TP53RK PCDHB14 CAPSL CRISP2
H2AP LSM5 CPVL AGBL3 CYP4F2 MUC19 POLG2 CYCS PHLPP1 TDO2 MLH3 BCL11B BTN3A1 SLC67A2 FBLN7 CPA2 PPP6R2 FUCA1 LYG1 LIPH RMI2 OR51F2 CNPY2 LGR4 GET1
TRPM8 EFEMP2 HJURP OR52B4 NDST3 SUB1 ZNF426 OTOGL JMJD1C TAS2R7 CPAMD8 PELI2 TRIM6-TRIM34 SND1 OR56B2 PSME4 FER1L6 PMPCB PRDM1 RADX IFI44L KLK1 SLC22A8 ADAM28 EFEMP1
MLIP N4BP2 SCFD1 DNAH12 PLSCR1 DTYMK FKBP9 OR10A2 CSRP1 MINDY4B RLIG1 SCML2 OR2L8 SPIDR CFHR1 DDX3Y SF3B4 ANGEL2 GABPA RNF212 MAGEB18 PCDHB2 PLPP5 NDUFS8 IFIT3
SLC6A20 AMIGO2 PCED1B ASDURF BAZ1A COL25A1 TTC23L CCDC184 EXTL1 OR52M1 PDE4D ZFP1 FSBP OR51B6 CERS3 C4A LRTM3 LARP4 RAVER2 GFRAL SCN11A GPR141 DNAJC5 OR8G3 SCAND3
HPRT1 GSTM1 PRTG ZNF25 GPX1 FEZF2 ZBBX FBXW2 HEY1 MAD1L1 NUDT1 PSKH1 OR10K1 SLC24A4 OR2B11 GMPR2 LRRC47 LOC107987479 HSD17B4 ARAP2 SPINK8 DCN ACACA TADA2A KTN1
SPDYE21 PCDHGA11 OR6F1 CEP70 TSC1 GPR75-ASB3 GPR75 FCGRT FSTL5 MBD1 COMMD3 DHX32 WDR38 KCNH8 KIFC3 PLSCR5 MIOX PCDHGA7 MICA ELMO2 ENPP3 ANXA3 CYLD TRAPPC3L KMT5C
OR13J1 STX7 CASP1 PIKFYVE IDH1 TENT5D KIAA1210 CNOT7 ZFAND6 MKNK1 PCDHGA10 OR2T7 SPATA13 POLR3B NCAM1 LRRC39 KCTD5 HSPA12B DOT1L NARS2 CREBRF APEX2 TDG LYPD3 KRTAP5-11
MYF5 SCG2 TECTA MEDAG THEMIS AASDH SLC7A13 ST20-MTHFS REDIC1 VPREB1 KRT28 SMPX IDI2 GOLPH3L METTL24 SLC19A3 LYPLA1 FAM229B TUBE1 H3-4 CALM1 ATP7B FICD ASCL3 CENPW
GRAMD2B RHBDD2 MC2R KTI12 RNF121 TRIM22 OR9G4 AVPR1A BORCS7 XNDC1N ERCC2 THADA TNRC18 MPLKIP ALAS2 ZNF146 SECISBP2L PTP4A1 SRGAP1 EMP1 OR10V1 GZF1 CD300LG GPATCH2 SPATA17
PRPF40B OR9Q2 MSX2 SGCG BRD3 RBSN TRIM31 MAT1A ARID5A CCR5 CNNM1 IL36R RASL11A RBM22 TTPA GADL1 HAUS5 CCNB1 SPINK6 DESI2 SLC12A9 TMEM33 MS4A14 ZNF507 CCDC125
FUT8 NFAT5 ANXA1 AGTPBP1 GJA1 NAA35 PNPLA8 CXCL10 LPCAT3 MRPL41 IL7R PGGHG TSHR EGFL7 CLIP4 SPMIP5 SERINC3 NDNF OR4C6 CAPN7 ASB4 SLC14A2 SFT2D1 ROBO3 TTYH2
SPINK1 SPMIP1 CABLES1 BUB3 ARHGAP29 ENDOD1 RERGL IL6ST-DT VSNL1 PDSS1 BHLHE41 NTN1 ZNF180 SQLE ARHGAP25 PSMD11 TMEM207 GJD4 CATSPERH HINFP BPHL ITGB1 PATE4 CLCN7 SLC39A12
OR13C8 SUCLA2 PRR9 TMEM14A EZR ERI2 TSPAN8 REXO5 HNRNPC SFTPD TINAGL1 TTF2 DDX19A OR5J2 OR5B2 AGAP2 FLRT2 DSCAM RBMX TMEM92 ADAM7 MRPS35 CDK20 CDK16 POC1A
CEP57 ERC2 ADCK1 CS ARL11 CMTR2 IL17D OR2A14 CUL2 BARHL1 LAMTOR4 KCNJ8 WDR43 NWD2 IVD GTF3C6 LGI3 TAS2R1 MTMR6 MATCAP2 RAB39B ITIH1 ADAT3 PCDHA1 PSMD14
TRAPPC5 TRIM52 CLRN1 SKA2 SLC1A3 GP2 DPPA4 ARHGAP36 ADARB2 COX7B2 TRIM29 MSTN DHRS9 HMG20A ATP13A4 IAPP VWA5A YIPF6 NHLH2 LMO3 TAF5 LRRC63 CD28 SLC38A2 ZC3H12B
PTPRQ DYNC1I2 RNF138 METTL9 CBY2 MAGEL2 CRISPLD1 GP6 VAPB CLEC16A HOXA2 SERPINB7 APBB1IP ZNF239 IQCJ LRGUK ALDH9A1 HAUS1 CCDC73 SUSD6 OR52W1 SLC25A15 STIL HAO1 NFIB
PLPP7 DAAM1 TMX2 MED19 KIF18A METTL15 CHAF1A LYZL2 RFXANK MRPL13 SATL1 ATXN2 PTPRR TNFSF13B MYPN SERPINI2 STEAP1B UGT1A3 SRPX2 PRR11 RPL23A BCAP29 PCBP2 MYH7B DRD3
GNPTAB GLMN DRAM1 ANKHD1 SH3D19 PCLAF CD302 EVI5 DIP2C IFT81 CTSO AK9 PSD4 GPR107 UFC1 PGAP1 TFEC FCER2 STX18 CNRIP1 CCNB2 CAPNS2 RNF144B DDX59-AS1 RNASEH2B
PSD3 ZCCHC9 PPP1R15B FSHB NAV2 IMP4 TMSB4Y OR4D11 TEX26 ZC3H6 LATS2 TRAT1 AGR2 GLYAT UBL4A PJA1 KRTAP3-1 IFRD1 OR6X1 SDHA CCDC127 FAM241A MLXIPL OR1S2 AKR1B1
LARP6 LZTFL1 TMPRSS11E FLG2 PIK3C2G TRAM1L1 RAMP2 KLKB1 RAB19 MED24 FIGN PDZK1 CD160 BIRC6 AADAC IQCB1 ACOT1 PTAR1 PMP2 CUBN FAM53A PLS1 XBP1 ADAM12 OLFM3
LAP3 RPS27L RBIS GLIPR1 RINL SLC7A8 PRDM14 STX8 SEMA3E PRODH2 MIA3 TMPRSS4 WDR44 ADH7 ZNF44 AKAP10 RETN TMEM182 FER MLKL TNFSF14 ZC3H7B WDR1 CACNG3 KLHL8
TNRC6A NUDT12 BLZF1 SAT2 GRID2 SYCP2 RHBDD1 COL16A1 OR10H2 GON7 PRRX1 SNW1 POLE2 GTPBP10 BLOC1S6 FHIT OR51I1 SMIM13 OR52E2 FBN1 JARID2 DCAF17 METTL8 HSPA9 RPL27
RGS6 BMS1 OR5AR1 ZAR1L LYPLAL1 ABTB3 TIMM22 DDX59 CYP7A1 RPL22L1 MEPE SCRN1 MCTS1 ATP11B OR5M8 FMC1-LUC7L2 SCAF1 PNMA5 ERRFI1 PPM1H CAPZA2 CYSLTR1 MORC3 ICE1 GPR18
SLC22A14 TCEAL9 SPINK7 LIG4 CHRM2 AKAP17A ABHD13 ERMAP MEST OR8S1 PPARG UBAP1 SLC17A4 PCDHA10 PSMA8 KLHL32 SETX ATF7IP ATP2B4 GYG1 IRAK1BP1 IFNB1 OR10J5 TMEM54 ERP27
NEMP2 SMIM31 MND1 DCT PCYT1B NUF2 GRM5 ST8SIA4 RNF17 GASK1B RUNX2 ADGB TPH2 IMPDH2 UCMA OR6N1 H1-1 TRPC6 SACS ZCCHC13 RAG2 CERS6 ADGRF5 LNX1 ZNF281
GPR85 WDR11 SLC25A43 ATP5PO LYG2 HEXIM1 KLHL41 FGB HOOK2 HDAC4 OR2D2 LANCL2 ABCC2 VPS37C ATP10B AARS2 MRPS33 PKD2L2 ODAD2 PDHX ANGPTL3 ORMDL2 FAM216B OR4K5 USP2
SCHIP1 ABCA5 INTS4 ZNF791 MED12 CPEB3 LPAR6 LOXL2 ELL2 PLP1 BCHE AGTR1 IL1R1 SEM1 STRIT1 COPS8 KCTD14 TMEM81 ACTR8 ENPP5 MTMR14 CLVS1 PNO1 LRRC49 MPC1L
ADAM29 TCEAL7 CACNB2 NUP210L KLRD1 PCDHA3 ENKUR SPTA1 COX5B ESX1 GSPT2 DYM SLC11A2 UBE2E3 MRNIP PHB1 KCNH6 CLHC1 LY6L DAPK1 TSEN15 CHORDC1 MS4A2 MAGEC3 HOXB7
ZNF354C SLC22A16 FRY SLCO6A1 SLC28A2 VEPH1 FPR2 NDUFA12 FBXL4 MED17 FABP5 SPINK9 BCAS2 TARS2 NF1 MMRN1 HDGF TCP10L SLC52A3 CXCR5 TMEM100 WT1 EGR1 MYNN CAB39L
EML4 SSMEM1 CCNB3 KIAA1614 CERT1 LRRC9 PTGR2 GRB14 OLFM4 CWF19L1 RIN3 PROK2 TYSND1 FAM117A EPS15 CD109 DNAAF3 TIRAP TANC1 TLR3 C1QTNF7 THBS2 CATSPERB RAMAC TMEM258
SLC39A8 ASB8 TMUB2 MAT2B CERS2 TCEA1 BMX KDM5D PTGS2 DEFB124 TPBG PCDHA2 TLR6 CCND1 ATP5IF1 KRT39 SPDL1 NXF1 IL34 FLT4 NDUFB9 LIPT1 TATDN1 GNGT1 GP9
F9 TSPAN2 COL4A4 COL4A3 OR1J4 CFAP44 NIF3L1 CDH12 BRD9 BANK1 OMG TTC33 HMMR DEFB128 TMC1 EP300 LDOC1 TRIM60 TRIM61 COG3 SLC12A6 THOC2 LARS1 SARNP TGM3
TRNT1 NDUFS7 PPM1K PCDHGB7 LMNB1 TAF9 OR4K1 PI4K2A STRC EIF1B ELOF1 EPYC CLASP1 ECT2L OSTC DUSP6 GRIPAP1 BPIFA1 JAM2 CFAP299 PRR27 DEFB136 CPSF7 TMEM71 B3GALT2
GAPVD1 CABYR SLC13A1 MYCBP RAB3GAP2 ABCB7 IMMP2L PREX2 GMNC TMEM214 MED11 USF1 PCDHB1 OR10AD1 ZBTB11 CYP4V2 WIPF2 RPSA MYH3 ERGIC2 LRCOL1 MTTP OR51G2 ACP3 OR8B8
ZNF510 OR6C74 CTNND1 GALR2 SPINK14 PTGER3 LYRM2 ICE2 CFAP276 REG1A ACSM3 DAND5 OR52I1 IL17F FAM9B RPEL1 ENGASE MX1 AFM TMEM243 USP25 ELF5 GSE1 PATJ FAM90A19
NOX3 RFX5 EIF3L RXFP1 TMPRSS5 SEC14L2 DENND4A LRRFIP2 OXNAD1 PDCL ALG1 TRIM7 HOPX HMCES CBX2 STON2 ATAT1 SMOX CASK TRAF3IP2 PPT2 CPT1A NRF1 ZIC4 RPL15
PIRT MPC1 CKMT2 THAP1 TRMT10C PRDX5 MYSM1 GRPEL1 GPR21 CXXC1 TIMM21 TBC1D20 RCC1 PSEN2 SMARCAL1 CHRNG ADRA2A TNKS2 HESX1 KRTAP13-3 CHCT1 HYKK GJD2 NGRN STPG2
RPF2 CLDN12 CAPZA1 ARL2BP MRPL1 PINLYP ACOT13 SNX9 PNMA8B AMPD1 STXBP3 OR52E4 SPTBN2 CCDC6 TOX4 PLAU CFAP126 FAT1 MOB1B RPL6 MYCL BRCA2 CA2 OR13D1 CPXCR1
THUMPD2 BBS2 MSH2 H2AJ CRTAM ANAPC4 SNAPC1 CIDEC COQ3 ADI1 GALC ST3GAL5 MARS2 MROH9 TMEM107 CCDC59 USH2A RPL35A MICU1 TAL1 FABP3 ATG13 RBM11 CTBS STAT1
CARMIL2 NAT8 DERL1 ADCY8 OR9A4 OR7G3 CLCA2 MAPKAP1 FAM240B UBXN11 WDR25 DHX34 DYRK1B E2F5 TMEM168 CTSK CLEC7A SLC24A1 SNX16 CHD7 OR52B6 SLCO1B1 MYD88 GDNF DNAAF19
INPP4A IL25 ANKLE2 SLFN11 ANKRD44 OR5V1 SPCS2 SAYSD1 ZSCAN25 TMPRSS11A ATP23 IL1RAPL2 TUBA1B AQR OSBPL1A RAD21L1 TXNRD3 CDR2L SAR1A TMEM167A MMP28 PCDHB7 XRCC2 RGS4 UHRF2
RPL37 OR2A1 NOMO3 SEC31A OR4E2 FGL2 COLEC11 GOSR1 GNPNAT1 PCSK9 KCNA1 MYLK3 FCRL1 ANKS4B CNTF TAS2R41 NRN1 SCRG1 KIFAP3 RSPH4A CBR4 CCDC68 MAPRE1 TIA1 RAD9B
PFKM NCK2 MUC15 NYAP2 CNBD2 LIMS2 MRPL30 BDH2 RALY OR10Q1 CCT4 MYOG COL3A1 YPEL1 NTN4 DNAH14 ATP6V1H MFSD2A OR6C68 CDH20 OR52E6 USP48 DCUN1D1 PLET1 EIF1
HEXIM2 ASXL2 ZNF446 TP63 OCIAD2 DCTPP1 CLCC1 SLC45A2 UBE2D3 MBOAT2 ABRA NOXRED1 ZSCAN26 TNFAIP6 SLC9A1 MYOC CRPPA UBQLN2 GNRHR CLCA1 S1PR1 DBR1 ASCC2 ALPP OGDH
CACNA1C BPGM CMTM7 EDN1 IFT57 DNAJC18 TOP2A SPX CYSTM1 ZNF711 STMP1 SLC5A2 CFAP95 NUCKS1 HACL2 CD209

Gene list: Alx1
ALX homeobox 1. The specific function of this gene has yet to be determined in humans; however, in rodents, it is necessary for survival of the forebrain mesenchyme and may also be involved in development of the cervix. Mutations in the mouse gene lead to neural tube defects such as acrania and meroanencephaly. [provided by RefSeq, Jul 2008] (NCBI Entrez Gene Database, 8092)
Link: https://ncbi.nlm.nih.gov/gene/216285
